# Jaw contracture

Organism: Homo sapiens
Source: Human Phenotype Ontology gene annotations

Limitation of motion of the jaw due to structural changes in a muscle such as the massseter responsible for jaw movement.

Genes with this phenotype in their diseases (1):
- CNTN1 (contactin 1): Compton-North congenital myopathy (OMIM:612540, 4/16)

Identifier: HP:0033333
Parent terms: is a Flexion contracture; is a Abnormal jaw morphology
